Organism: Homo sapiens
Source: miEAA, GO Annotations indirect mature

microRNAs (1435):
hsa-let-7a-3p, hsa-let-7a-5p, hsa-let-7b-5p, hsa-let-7c-3p, hsa-let-7c-5p, hsa-let-7d-5p, hsa-let-7e-5p, hsa-let-7f-5p, hsa-let-7g-5p, hsa-let-7i-5p, hsa-miR-1-3p, hsa-miR-1-5p, hsa-miR-100-3p, hsa-miR-100-5p, hsa-miR-101-5p, hsa-miR-103a-2-5p, hsa-miR-103a-3p, hsa-miR-106a-3p, hsa-miR-106a-5p, hsa-miR-106b-5p, hsa-miR-107, hsa-miR-10a-5p, hsa-miR-10b-3p, hsa-miR-1184, hsa-miR-1193,
hsa-miR-1197, hsa-miR-1200, hsa-miR-1202, hsa-miR-1205, hsa-miR-1207-5p, hsa-miR-1208, hsa-miR-122-5p, hsa-miR-1224-5p, hsa-miR-1226-3p, hsa-miR-1227-3p, hsa-miR-1229-3p, hsa-miR-1231, hsa-miR-1233-5p, hsa-miR-1236-5p, hsa-miR-1237-3p, hsa-miR-1238-3p, hsa-miR-124-3p, hsa-miR-124-5p, hsa-miR-1243, hsa-miR-1244, hsa-miR-1245a, hsa-miR-1247-3p, hsa-miR-1248, hsa-miR-1249-3p, hsa-miR-1249-5p,
hsa-miR-1250-3p, hsa-miR-1250-5p, hsa-miR-1251-5p, hsa-miR-1252-3p, hsa-miR-1252-5p, hsa-miR-1255a, hsa-miR-1255b-5p, hsa-miR-1256, hsa-miR-125a-3p, hsa-miR-125a-5p, hsa-miR-125b-2-3p, hsa-miR-125b-5p, hsa-miR-126-5p, hsa-miR-1260b, hsa-miR-1264, hsa-miR-1266-3p, hsa-miR-1267, hsa-miR-1271-3p, hsa-miR-1271-5p, hsa-miR-1273h-5p, hsa-miR-1275, hsa-miR-1276, hsa-miR-1277-5p, hsa-miR-128-3p, hsa-miR-1285-3p,
hsa-miR-1286, hsa-miR-1289, hsa-miR-129-5p, hsa-miR-1291, hsa-miR-1295b-5p, hsa-miR-1296-5p, hsa-miR-1297, hsa-miR-1298-3p, hsa-miR-1299, hsa-miR-1302, hsa-miR-1304-3p, hsa-miR-1304-5p, hsa-miR-1305, hsa-miR-1306-5p, hsa-miR-1307-3p, hsa-miR-130a-3p, hsa-miR-130a-5p, hsa-miR-130b-3p, hsa-miR-130b-5p, hsa-miR-132-3p, hsa-miR-1321, hsa-miR-1323, hsa-miR-1324, hsa-miR-133a-3p, hsa-miR-133a-5p,
hsa-miR-133b, hsa-miR-134-3p, hsa-miR-134-5p, hsa-miR-1343-3p, hsa-miR-1343-5p, hsa-miR-137-3p, hsa-miR-138-2-3p, hsa-miR-138-5p, hsa-miR-139-5p, hsa-miR-140-5p, hsa-miR-141-3p, hsa-miR-141-5p, hsa-miR-142-3p, hsa-miR-142-5p, hsa-miR-143-3p, hsa-miR-143-5p, hsa-miR-144-3p, hsa-miR-145-3p, hsa-miR-145-5p, hsa-miR-1468-3p, hsa-miR-146a-5p, hsa-miR-146b-3p, hsa-miR-146b-5p, hsa-miR-148a-3p, hsa-miR-148b-3p,
hsa-miR-149-3p, hsa-miR-149-5p, hsa-miR-150-5p, hsa-miR-151a-3p, hsa-miR-152-3p, hsa-miR-153-5p, hsa-miR-1537-5p, hsa-miR-1538, hsa-miR-155-5p, hsa-miR-1587, hsa-miR-15a-5p, hsa-miR-15b-5p, hsa-miR-16-1-3p, hsa-miR-16-2-3p, hsa-miR-16-5p, hsa-miR-17-3p, hsa-miR-17-5p, hsa-miR-181a-5p, hsa-miR-181b-2-3p, hsa-miR-181b-3p, hsa-miR-181b-5p, hsa-miR-181c-5p, hsa-miR-181d-5p, hsa-miR-182-5p, hsa-miR-1825,
hsa-miR-1827, hsa-miR-183-5p, hsa-miR-184, hsa-miR-185-3p, hsa-miR-185-5p, hsa-miR-186-3p, hsa-miR-186-5p, hsa-miR-187-5p, hsa-miR-18a-3p, hsa-miR-18a-5p, hsa-miR-18b-3p, hsa-miR-18b-5p, hsa-miR-1909-3p, hsa-miR-190a-3p, hsa-miR-190a-5p, hsa-miR-190b-5p, hsa-miR-191-5p, hsa-miR-1910-3p, hsa-miR-1911-3p, hsa-miR-1911-5p, hsa-miR-1912-3p, hsa-miR-1914-3p, hsa-miR-1915-3p, hsa-miR-1915-5p, hsa-miR-192-5p,
hsa-miR-193a-5p, hsa-miR-193b-3p, hsa-miR-193b-5p, hsa-miR-194-3p, hsa-miR-195-3p, hsa-miR-195-5p, hsa-miR-196a-3p, hsa-miR-196a-5p, hsa-miR-196b-5p, hsa-miR-197-3p, hsa-miR-1976, hsa-miR-199a-3p, hsa-miR-199b-3p, hsa-miR-19a-3p, hsa-miR-19a-5p, hsa-miR-19b-1-5p, hsa-miR-19b-2-5p, hsa-miR-19b-3p, hsa-miR-200a-5p, hsa-miR-200b-5p, hsa-miR-202-3p, hsa-miR-202-5p, hsa-miR-203a-3p, hsa-miR-204-3p, hsa-miR-204-5p,
hsa-miR-205-3p, hsa-miR-2052, hsa-miR-2053, hsa-miR-208a-3p, hsa-miR-208a-5p, hsa-miR-208b-3p, hsa-miR-208b-5p, hsa-miR-20a-3p, hsa-miR-20a-5p, hsa-miR-20b-5p, hsa-miR-21-5p, hsa-miR-210-3p, hsa-miR-211-5p, hsa-miR-2110, hsa-miR-2113, hsa-miR-2114-5p, hsa-miR-2115-3p, hsa-miR-2115-5p, hsa-miR-2116-5p, hsa-miR-2117, hsa-miR-212-3p, hsa-miR-212-5p, hsa-miR-214-3p, hsa-miR-214-5p, hsa-miR-215-5p,
hsa-miR-216a-3p, hsa-miR-216b-3p, hsa-miR-217-5p, hsa-miR-218-5p, hsa-miR-219a-5p, hsa-miR-22-3p, hsa-miR-22-5p, hsa-miR-221-3p, hsa-miR-222-3p, hsa-miR-222-5p, hsa-miR-223-3p, hsa-miR-223-5p, hsa-miR-224-3p, hsa-miR-224-5p, hsa-miR-2276-5p, hsa-miR-2277-3p, hsa-miR-2278, hsa-miR-2355-5p, hsa-miR-23a-3p, hsa-miR-23b-3p, hsa-miR-23c, hsa-miR-24-3p, hsa-miR-2467-3p, hsa-miR-25-3p, hsa-miR-2681-5p,
hsa-miR-2682-3p, hsa-miR-2682-5p, hsa-miR-26a-5p, hsa-miR-26b-5p, hsa-miR-27a-3p, hsa-miR-27a-5p, hsa-miR-27b-3p, hsa-miR-28-3p, hsa-miR-2909, hsa-miR-296-3p, hsa-miR-297, hsa-miR-299-5p, hsa-miR-29a-3p, hsa-miR-29a-5p, hsa-miR-29b-1-5p, hsa-miR-29b-3p, hsa-miR-29c-3p, hsa-miR-301a-3p, hsa-miR-301a-5p, hsa-miR-301b-3p, hsa-miR-301b-5p, hsa-miR-302a-3p, hsa-miR-302a-5p, hsa-miR-302b-3p, hsa-miR-302b-5p,
hsa-miR-302c-3p, hsa-miR-302c-5p, hsa-miR-302d-3p, hsa-miR-302d-5p, hsa-miR-302e, hsa-miR-3064-3p, hsa-miR-3065-5p, hsa-miR-3074-5p, hsa-miR-30a-3p, hsa-miR-30a-5p, hsa-miR-30b-3p, hsa-miR-30b-5p, hsa-miR-30c-1-3p, hsa-miR-30c-2-3p, hsa-miR-30c-5p, hsa-miR-30d-3p, hsa-miR-30d-5p, hsa-miR-30e-3p, hsa-miR-30e-5p, hsa-miR-31-3p, hsa-miR-31-5p, hsa-miR-3116, hsa-miR-3117-3p, hsa-miR-3118, hsa-miR-3120-3p,
hsa-miR-3121-3p, hsa-miR-3122, hsa-miR-3123, hsa-miR-3124-3p, hsa-miR-3125, hsa-miR-3127-3p, hsa-miR-3127-5p, hsa-miR-3129-5p, hsa-miR-3130-5p, hsa-miR-3133, hsa-miR-3134, hsa-miR-3135a, hsa-miR-3135b, hsa-miR-3136-3p, hsa-miR-3136-5p, hsa-miR-3140-3p, hsa-miR-3144-3p, hsa-miR-3144-5p, hsa-miR-3145-5p, hsa-miR-3146, hsa-miR-3148, hsa-miR-3149, hsa-miR-3150a-3p, hsa-miR-3150b-3p, hsa-miR-3151-3p,
hsa-miR-3151-5p, hsa-miR-3152-3p, hsa-miR-3152-5p, hsa-miR-3153, hsa-miR-3155a, hsa-miR-3155b, hsa-miR-3156-5p, hsa-miR-3157-3p, hsa-miR-3157-5p, hsa-miR-3158-3p, hsa-miR-3158-5p, hsa-miR-3159, hsa-miR-3160-3p, hsa-miR-3161, hsa-miR-3163, hsa-miR-3164, hsa-miR-3165, hsa-miR-3169, hsa-miR-3170, hsa-miR-3173-3p, hsa-miR-3173-5p, hsa-miR-3174, hsa-miR-3175, hsa-miR-3176, hsa-miR-3177-5p,
hsa-miR-3182, hsa-miR-3184-5p, hsa-miR-3185, hsa-miR-3187-3p, hsa-miR-3187-5p, hsa-miR-3190-3p, hsa-miR-3190-5p, hsa-miR-3191-3p, hsa-miR-3192-5p, hsa-miR-3194-5p, hsa-miR-3197, hsa-miR-32-3p, hsa-miR-32-5p, hsa-miR-3200-5p, hsa-miR-3201, hsa-miR-320a-3p, hsa-miR-320b, hsa-miR-320c, hsa-miR-320d, hsa-miR-324-3p, hsa-miR-324-5p, hsa-miR-328-3p, hsa-miR-329-3p, hsa-miR-329-5p, hsa-miR-330-3p,
hsa-miR-331-3p, hsa-miR-331-5p, hsa-miR-335-3p, hsa-miR-335-5p, hsa-miR-337-3p, hsa-miR-339-5p, hsa-miR-33a-3p, hsa-miR-33a-5p, hsa-miR-33b-5p, hsa-miR-340-5p, hsa-miR-345-3p, hsa-miR-345-5p, hsa-miR-346, hsa-miR-34a-5p, hsa-miR-34b-3p, hsa-miR-34b-5p, hsa-miR-34c-3p, hsa-miR-3529-3p, hsa-miR-3606-3p, hsa-miR-3606-5p, hsa-miR-3609, hsa-miR-361-5p, hsa-miR-3611, hsa-miR-3612, hsa-miR-3613-3p,
hsa-miR-3614-3p, hsa-miR-3614-5p, hsa-miR-3616-3p, hsa-miR-3616-5p, hsa-miR-3618, hsa-miR-3619-3p, hsa-miR-3619-5p, hsa-miR-362-3p, hsa-miR-3620-3p, hsa-miR-3620-5p, hsa-miR-3621, hsa-miR-363-3p, hsa-miR-363-5p, hsa-miR-3646, hsa-miR-3649, hsa-miR-3650, hsa-miR-3652, hsa-miR-3654, hsa-miR-3658, hsa-miR-365a-3p, hsa-miR-365b-3p, hsa-miR-3660, hsa-miR-3662, hsa-miR-3663-5p, hsa-miR-3664-3p,
hsa-miR-3664-5p, hsa-miR-3665, hsa-miR-3666, hsa-miR-3667-3p, hsa-miR-3667-5p, hsa-miR-3668, hsa-miR-367-3p, hsa-miR-367-5p, hsa-miR-3671, hsa-miR-3672, hsa-miR-3674, hsa-miR-3675-5p, hsa-miR-3677-5p, hsa-miR-3678-3p, hsa-miR-3679-3p, hsa-miR-3680-3p, hsa-miR-3680-5p, hsa-miR-3681-3p, hsa-miR-3686, hsa-miR-3688-3p, hsa-miR-3688-5p, hsa-miR-3689a-3p, hsa-miR-3689a-5p, hsa-miR-3689b-3p, hsa-miR-3689b-5p,
hsa-miR-3689c, hsa-miR-3689d, hsa-miR-3689e, hsa-miR-3689f, hsa-miR-369-3p, hsa-miR-3690, hsa-miR-3691-3p, hsa-miR-3692-5p, hsa-miR-370-3p, hsa-miR-3714, hsa-miR-371a-5p, hsa-miR-371b-5p, hsa-miR-372-3p, hsa-miR-372-5p, hsa-miR-373-3p, hsa-miR-373-5p, hsa-miR-374a-5p, hsa-miR-374b-3p, hsa-miR-374b-5p, hsa-miR-374c-5p, hsa-miR-375-3p, hsa-miR-376a-3p, hsa-miR-376a-5p, hsa-miR-376c-3p, hsa-miR-377-3p,
hsa-miR-377-5p, hsa-miR-378a-3p, hsa-miR-378a-5p, hsa-miR-378g, hsa-miR-378j, hsa-miR-379-3p, hsa-miR-380-3p, hsa-miR-382-3p, hsa-miR-382-5p, hsa-miR-383-3p, hsa-miR-383-5p, hsa-miR-3908, hsa-miR-3909, hsa-miR-3910, hsa-miR-3913-5p, hsa-miR-3915, hsa-miR-3916, hsa-miR-3918, hsa-miR-3919, hsa-miR-3920, hsa-miR-3921, hsa-miR-3922-3p, hsa-miR-3922-5p, hsa-miR-3924, hsa-miR-3925-3p,
hsa-miR-3925-5p, hsa-miR-3926, hsa-miR-3927-3p, hsa-miR-3928-3p, hsa-miR-3934-3p, hsa-miR-3934-5p, hsa-miR-3935, hsa-miR-3940-5p, hsa-miR-3941, hsa-miR-3942-3p, hsa-miR-3942-5p, hsa-miR-3944-5p, hsa-miR-3972, hsa-miR-3977, hsa-miR-3978, hsa-miR-409-3p, hsa-miR-410-3p, hsa-miR-411-3p, hsa-miR-412-3p, hsa-miR-421, hsa-miR-423-3p, hsa-miR-423-5p, hsa-miR-424-5p, hsa-miR-425-5p, hsa-miR-4251,
hsa-miR-4252, hsa-miR-4255, hsa-miR-4256, hsa-miR-4257, hsa-miR-4259, hsa-miR-4260, hsa-miR-4263, hsa-miR-4267, hsa-miR-4269, hsa-miR-4270, hsa-miR-4271, hsa-miR-4272, hsa-miR-4273, hsa-miR-4275, hsa-miR-4276, hsa-miR-4277, hsa-miR-4278, hsa-miR-4279, hsa-miR-4282, hsa-miR-4283, hsa-miR-4284, hsa-miR-4287, hsa-miR-4289, hsa-miR-4292, hsa-miR-4294,
hsa-miR-4295, hsa-miR-4297, hsa-miR-4298, hsa-miR-4300, hsa-miR-4302, hsa-miR-4306, hsa-miR-4307, hsa-miR-4308, hsa-miR-4310, hsa-miR-4311, hsa-miR-4314, hsa-miR-4316, hsa-miR-4317, hsa-miR-4318, hsa-miR-4319, hsa-miR-4324, hsa-miR-4325, hsa-miR-4328, hsa-miR-4329, hsa-miR-4418, hsa-miR-4420, hsa-miR-4421, hsa-miR-4422, hsa-miR-4425, hsa-miR-4427,
hsa-miR-4428, hsa-miR-4429, hsa-miR-4430, hsa-miR-4433a-3p, hsa-miR-4433a-5p, hsa-miR-4433b-3p, hsa-miR-4433b-5p, hsa-miR-4435, hsa-miR-4436a, hsa-miR-4436b-3p, hsa-miR-4437, hsa-miR-4438, hsa-miR-4439, hsa-miR-4441, hsa-miR-4445-5p, hsa-miR-4446-3p, hsa-miR-4446-5p, hsa-miR-4447, hsa-miR-4450, hsa-miR-4456, hsa-miR-4458, hsa-miR-4464, hsa-miR-4465, hsa-miR-4468, hsa-miR-4469,
hsa-miR-4471, hsa-miR-4472, hsa-miR-4473, hsa-miR-4474-3p, hsa-miR-4476, hsa-miR-4477b, hsa-miR-4481, hsa-miR-4482-3p, hsa-miR-4482-5p, hsa-miR-4484, hsa-miR-4486, hsa-miR-4487, hsa-miR-4489, hsa-miR-4492, hsa-miR-4493, hsa-miR-4495, hsa-miR-4496, hsa-miR-4498, hsa-miR-449c-5p, hsa-miR-4500, hsa-miR-4501, hsa-miR-4503, hsa-miR-4504, hsa-miR-4506, hsa-miR-4507,
hsa-miR-4509, hsa-miR-450a-1-3p, hsa-miR-450a-2-3p, hsa-miR-4510, hsa-miR-4511, hsa-miR-4513, hsa-miR-4514, hsa-miR-4519, hsa-miR-451b, hsa-miR-452-3p, hsa-miR-4520-3p, hsa-miR-4522, hsa-miR-4524a-3p, hsa-miR-4524a-5p, hsa-miR-4524b-3p, hsa-miR-4524b-5p, hsa-miR-4525, hsa-miR-4526, hsa-miR-4528, hsa-miR-4533, hsa-miR-4534, hsa-miR-454-3p, hsa-miR-454-5p, hsa-miR-4540, hsa-miR-455-3p,
hsa-miR-455-5p, hsa-miR-4632-5p, hsa-miR-4635, hsa-miR-4638-3p, hsa-miR-4638-5p, hsa-miR-4639-5p, hsa-miR-4640-5p, hsa-miR-4643, hsa-miR-4644, hsa-miR-4645-5p, hsa-miR-4646-3p, hsa-miR-4646-5p, hsa-miR-4652-3p, hsa-miR-4653-3p, hsa-miR-4653-5p, hsa-miR-4659a-3p, hsa-miR-4659b-3p, hsa-miR-466, hsa-miR-4660, hsa-miR-4662a-3p, hsa-miR-4665-5p, hsa-miR-4666a-5p, hsa-miR-4666b, hsa-miR-4667-5p, hsa-miR-4668-3p,
hsa-miR-4668-5p, hsa-miR-4671-3p, hsa-miR-4672, hsa-miR-4673, hsa-miR-4674, hsa-miR-4676-5p, hsa-miR-4677-3p, hsa-miR-4677-5p, hsa-miR-4678, hsa-miR-4679, hsa-miR-4680-3p, hsa-miR-4682, hsa-miR-4684-5p, hsa-miR-4685-3p, hsa-miR-4685-5p, hsa-miR-4686, hsa-miR-4689, hsa-miR-4690-3p, hsa-miR-4692, hsa-miR-4693-5p, hsa-miR-4694-3p, hsa-miR-4695-5p, hsa-miR-4696, hsa-miR-4698, hsa-miR-4699-3p,
hsa-miR-4700-3p, hsa-miR-4700-5p, hsa-miR-4701-5p, hsa-miR-4703-3p, hsa-miR-4703-5p, hsa-miR-4704-5p, hsa-miR-4707-5p, hsa-miR-4708-3p, hsa-miR-4708-5p, hsa-miR-4709-3p, hsa-miR-4709-5p, hsa-miR-4712-3p, hsa-miR-4713-5p, hsa-miR-4714-5p, hsa-miR-4716-3p, hsa-miR-4716-5p, hsa-miR-4718, hsa-miR-4719, hsa-miR-4720-3p, hsa-miR-4721, hsa-miR-4722-3p, hsa-miR-4722-5p, hsa-miR-4723-5p, hsa-miR-4725-3p, hsa-miR-4725-5p,
hsa-miR-4726-5p, hsa-miR-4727-5p, hsa-miR-4728-5p, hsa-miR-4729, hsa-miR-4731-5p, hsa-miR-4732-3p, hsa-miR-4732-5p, hsa-miR-4733-3p, hsa-miR-4739, hsa-miR-4742-5p, hsa-miR-4744, hsa-miR-4745-3p, hsa-miR-4745-5p, hsa-miR-4747-5p, hsa-miR-4748, hsa-miR-4750-3p, hsa-miR-4752, hsa-miR-4753-3p, hsa-miR-4753-5p, hsa-miR-4755-3p, hsa-miR-4755-5p, hsa-miR-4756-3p, hsa-miR-4756-5p, hsa-miR-4757-5p, hsa-miR-4759,
hsa-miR-4760-3p, hsa-miR-4760-5p, hsa-miR-4761-3p, hsa-miR-4763-3p, hsa-miR-4763-5p, hsa-miR-4764-3p, hsa-miR-4765, hsa-miR-4766-3p, hsa-miR-4768-3p, hsa-miR-4768-5p, hsa-miR-4769-3p, hsa-miR-4770, hsa-miR-4774-5p, hsa-miR-4775, hsa-miR-4776-5p, hsa-miR-4778-5p, hsa-miR-4779, hsa-miR-4781-3p, hsa-miR-4782-3p, hsa-miR-4782-5p, hsa-miR-4784, hsa-miR-4785, hsa-miR-4789-3p, hsa-miR-4791, hsa-miR-4794,
hsa-miR-4795-3p, hsa-miR-4795-5p, hsa-miR-4796-3p, hsa-miR-4797-5p, hsa-miR-4799-5p, hsa-miR-4802-5p, hsa-miR-4803, hsa-miR-483-3p, hsa-miR-483-5p, hsa-miR-484, hsa-miR-485-5p, hsa-miR-486-3p, hsa-miR-488-3p, hsa-miR-489-3p, hsa-miR-491-3p, hsa-miR-491-5p, hsa-miR-493-5p, hsa-miR-495-3p, hsa-miR-495-5p, hsa-miR-497-3p, hsa-miR-497-5p, hsa-miR-498-5p, hsa-miR-4999-5p, hsa-miR-499a-5p, hsa-miR-5000-3p,
hsa-miR-5000-5p, hsa-miR-5001-5p, hsa-miR-5002-5p, hsa-miR-5003-3p, hsa-miR-5004-3p, hsa-miR-5006-3p, hsa-miR-5006-5p, hsa-miR-5008-5p, hsa-miR-500b-3p, hsa-miR-5010-3p, hsa-miR-5010-5p, hsa-miR-5011-5p, hsa-miR-502-5p, hsa-miR-503-5p, hsa-miR-504-3p, hsa-miR-504-5p, hsa-miR-505-3p, hsa-miR-505-5p, hsa-miR-506-3p, hsa-miR-506-5p, hsa-miR-508-3p, hsa-miR-508-5p, hsa-miR-5087, hsa-miR-5088-3p, hsa-miR-5088-5p,
hsa-miR-5089-3p, hsa-miR-5089-5p, hsa-miR-509-3-5p, hsa-miR-509-5p, hsa-miR-5093, hsa-miR-5094, hsa-miR-510-3p, hsa-miR-5100, hsa-miR-511-3p, hsa-miR-511-5p, hsa-miR-512-3p, hsa-miR-512-5p, hsa-miR-513a-3p, hsa-miR-513a-5p, hsa-miR-513b-5p, hsa-miR-513c-3p, hsa-miR-513c-5p, hsa-miR-514b-5p, hsa-miR-515-5p, hsa-miR-516a-3p, hsa-miR-516b-3p, hsa-miR-516b-5p, hsa-miR-517-5p, hsa-miR-5186, hsa-miR-5187-3p,
hsa-miR-5187-5p, hsa-miR-5189-5p, hsa-miR-518a-3p, hsa-miR-518a-5p, hsa-miR-518b, hsa-miR-518c-3p, hsa-miR-518d-3p, hsa-miR-518f-3p, hsa-miR-5190, hsa-miR-5191, hsa-miR-5192, hsa-miR-5193, hsa-miR-5194, hsa-miR-5195-5p, hsa-miR-5196-5p, hsa-miR-5197-3p, hsa-miR-519d-3p, hsa-miR-519d-5p, hsa-miR-519e-5p, hsa-miR-520a-3p, hsa-miR-520b-3p, hsa-miR-520c-3p, hsa-miR-520d-3p, hsa-miR-520d-5p, hsa-miR-520e-3p,
hsa-miR-520g-3p, hsa-miR-520h, hsa-miR-522-3p, hsa-miR-524-5p, hsa-miR-526b-3p, hsa-miR-527, hsa-miR-532-5p, hsa-miR-539-5p, hsa-miR-541-3p, hsa-miR-541-5p, hsa-miR-542-5p, hsa-miR-543, hsa-miR-544b, hsa-miR-545-3p, hsa-miR-548a-3p, hsa-miR-548a-5p, hsa-miR-548aa, hsa-miR-548ab, hsa-miR-548ac, hsa-miR-548ad-5p, hsa-miR-548ae-3p, hsa-miR-548ae-5p, hsa-miR-548ah-3p, hsa-miR-548ah-5p, hsa-miR-548aj-3p,
hsa-miR-548aj-5p, hsa-miR-548ak, hsa-miR-548am-3p, hsa-miR-548am-5p, hsa-miR-548an, hsa-miR-548ao-3p, hsa-miR-548ap-3p, hsa-miR-548ap-5p, hsa-miR-548aq-3p, hsa-miR-548aq-5p, hsa-miR-548ar-3p, hsa-miR-548ar-5p, hsa-miR-548as-3p, hsa-miR-548as-5p, hsa-miR-548at-3p, hsa-miR-548at-5p, hsa-miR-548au-3p, hsa-miR-548au-5p, hsa-miR-548av-3p, hsa-miR-548av-5p, hsa-miR-548aw, hsa-miR-548ay-3p, hsa-miR-548ay-5p, hsa-miR-548az-3p, hsa-miR-548az-5p,
hsa-miR-548b-3p, hsa-miR-548b-5p, hsa-miR-548bb-3p, hsa-miR-548bb-5p, hsa-miR-548c-3p, hsa-miR-548c-5p, hsa-miR-548d-3p, hsa-miR-548d-5p, hsa-miR-548e-3p, hsa-miR-548e-5p, hsa-miR-548f-3p, hsa-miR-548f-5p, hsa-miR-548g-3p, hsa-miR-548g-5p, hsa-miR-548h-3p, hsa-miR-548h-5p, hsa-miR-548i, hsa-miR-548j-3p, hsa-miR-548j-5p, hsa-miR-548k, hsa-miR-548l, hsa-miR-548m, hsa-miR-548n, hsa-miR-548o-3p, hsa-miR-548o-5p,
hsa-miR-548p, hsa-miR-548s, hsa-miR-548t-3p, hsa-miR-548t-5p, hsa-miR-548u, hsa-miR-548v, hsa-miR-548w, hsa-miR-548x-3p, hsa-miR-548x-5p, hsa-miR-548y, hsa-miR-548z, hsa-miR-550a-3-5p, hsa-miR-550a-5p, hsa-miR-550b-2-5p, hsa-miR-550b-3p, hsa-miR-551b-5p, hsa-miR-554, hsa-miR-556-3p, hsa-miR-5571-5p, hsa-miR-5572, hsa-miR-558, hsa-miR-5580-3p, hsa-miR-5581-5p, hsa-miR-5582-3p, hsa-miR-5582-5p,
hsa-miR-5584-3p, hsa-miR-5584-5p, hsa-miR-5586-3p, hsa-miR-5586-5p, hsa-miR-5587-3p, hsa-miR-5587-5p, hsa-miR-5588-3p, hsa-miR-5589-5p, hsa-miR-559, hsa-miR-5591-3p, hsa-miR-5591-5p, hsa-miR-561-3p, hsa-miR-562, hsa-miR-567, hsa-miR-568, hsa-miR-5680, hsa-miR-5681b, hsa-miR-5683, hsa-miR-5685, hsa-miR-5688, hsa-miR-5689, hsa-miR-569, hsa-miR-5690, hsa-miR-5692a, hsa-miR-5692b,
hsa-miR-5692c, hsa-miR-5693, hsa-miR-5696, hsa-miR-5697, hsa-miR-5698, hsa-miR-5699-3p, hsa-miR-570-3p, hsa-miR-5700, hsa-miR-5706, hsa-miR-571, hsa-miR-573, hsa-miR-5739, hsa-miR-575, hsa-miR-576-3p, hsa-miR-576-5p, hsa-miR-577, hsa-miR-578, hsa-miR-579-3p, hsa-miR-580-3p, hsa-miR-581, hsa-miR-582-5p, hsa-miR-583, hsa-miR-585-5p, hsa-miR-586, hsa-miR-587,
hsa-miR-588, hsa-miR-589-3p, hsa-miR-589-5p, hsa-miR-590-5p, hsa-miR-593-5p, hsa-miR-595, hsa-miR-599, hsa-miR-602, hsa-miR-603, hsa-miR-605-3p, hsa-miR-605-5p, hsa-miR-6069, hsa-miR-607, hsa-miR-6071, hsa-miR-6074, hsa-miR-6075, hsa-miR-6076, hsa-miR-6077, hsa-miR-6081, hsa-miR-6083, hsa-miR-6085, hsa-miR-6086, hsa-miR-6088, hsa-miR-6089, hsa-miR-6090,
hsa-miR-612, hsa-miR-6124, hsa-miR-6125, hsa-miR-6126, hsa-miR-6127, hsa-miR-6129, hsa-miR-6130, hsa-miR-6131, hsa-miR-6132, hsa-miR-6133, hsa-miR-6134, hsa-miR-615-3p, hsa-miR-616-3p, hsa-miR-616-5p, hsa-miR-6165, hsa-miR-617, hsa-miR-619-5p, hsa-miR-622, hsa-miR-623, hsa-miR-624-3p, hsa-miR-625-5p, hsa-miR-626, hsa-miR-627-3p, hsa-miR-627-5p, hsa-miR-629-3p,
hsa-miR-630, hsa-miR-637, hsa-miR-640, hsa-miR-642a-5p, hsa-miR-642b-5p, hsa-miR-644a, hsa-miR-646, hsa-miR-6499-3p, hsa-miR-650, hsa-miR-6500-3p, hsa-miR-6501-3p, hsa-miR-6504-3p, hsa-miR-6505-3p, hsa-miR-6506-5p, hsa-miR-6507-5p, hsa-miR-6509-5p, hsa-miR-651-3p, hsa-miR-651-5p, hsa-miR-6511a-5p, hsa-miR-6511b-5p, hsa-miR-6512-3p, hsa-miR-6512-5p, hsa-miR-6513-3p, hsa-miR-6513-5p, hsa-miR-6514-3p,
hsa-miR-6515-5p, hsa-miR-6516-5p, hsa-miR-652-3p, hsa-miR-654-3p, hsa-miR-654-5p, hsa-miR-655-3p, hsa-miR-655-5p, hsa-miR-656-3p, hsa-miR-657, hsa-miR-658, hsa-miR-660-5p, hsa-miR-661, hsa-miR-663b, hsa-miR-664a-5p, hsa-miR-664b-3p, hsa-miR-665, hsa-miR-670-3p, hsa-miR-670-5p, hsa-miR-671-5p, hsa-miR-6715a-3p, hsa-miR-6715b-3p, hsa-miR-6715b-5p, hsa-miR-6719-3p, hsa-miR-6720-5p, hsa-miR-6721-5p,
hsa-miR-6722-3p, hsa-miR-6726-3p, hsa-miR-6726-5p, hsa-miR-6727-3p, hsa-miR-6730-3p, hsa-miR-6731-5p, hsa-miR-6732-5p, hsa-miR-6733-5p, hsa-miR-6734-3p, hsa-miR-6734-5p, hsa-miR-6735-3p, hsa-miR-6735-5p, hsa-miR-6737-5p, hsa-miR-6738-5p, hsa-miR-6739-3p, hsa-miR-6739-5p, hsa-miR-6742-3p, hsa-miR-6744-3p, hsa-miR-6744-5p, hsa-miR-6745, hsa-miR-6747-3p, hsa-miR-6748-5p, hsa-miR-675-3p, hsa-miR-6750-3p, hsa-miR-6750-5p,
hsa-miR-6751-5p, hsa-miR-6752-5p, hsa-miR-6754-3p, hsa-miR-6754-5p, hsa-miR-6755-3p, hsa-miR-6756-3p, hsa-miR-6756-5p, hsa-miR-6757-3p, hsa-miR-6758-5p, hsa-miR-676-5p, hsa-miR-6760-3p, hsa-miR-6763-3p, hsa-miR-6763-5p, hsa-miR-6764-5p, hsa-miR-6765-5p, hsa-miR-6766-3p, hsa-miR-6766-5p, hsa-miR-6768-3p, hsa-miR-6768-5p, hsa-miR-6769a-5p, hsa-miR-6769b-5p, hsa-miR-6775-3p, hsa-miR-6777-3p, hsa-miR-6777-5p, hsa-miR-6778-3p,
hsa-miR-6778-5p, hsa-miR-6779-5p, hsa-miR-6780a-3p, hsa-miR-6780a-5p, hsa-miR-6780b-5p, hsa-miR-6781-5p, hsa-miR-6782-3p, hsa-miR-6783-3p, hsa-miR-6783-5p, hsa-miR-6785-5p, hsa-miR-6788-5p, hsa-miR-6790-3p, hsa-miR-6791-3p, hsa-miR-6791-5p, hsa-miR-6792-5p, hsa-miR-6793-3p, hsa-miR-6793-5p, hsa-miR-6794-5p, hsa-miR-6795-5p, hsa-miR-6797-3p, hsa-miR-6797-5p, hsa-miR-6798-3p, hsa-miR-6798-5p, hsa-miR-6799-3p, hsa-miR-6799-5p,
hsa-miR-6801-5p, hsa-miR-6802-3p, hsa-miR-6803-5p, hsa-miR-6804-5p, hsa-miR-6805-5p, hsa-miR-6807-3p, hsa-miR-6807-5p, hsa-miR-6808-5p, hsa-miR-6809-3p, hsa-miR-6809-5p, hsa-miR-6810-5p, hsa-miR-6811-3p, hsa-miR-6811-5p, hsa-miR-6812-5p, hsa-miR-6813-5p, hsa-miR-6814-5p, hsa-miR-6815-3p, hsa-miR-6815-5p, hsa-miR-6817-3p, hsa-miR-6817-5p, hsa-miR-6818-5p, hsa-miR-6819-3p, hsa-miR-6819-5p, hsa-miR-6820-3p, hsa-miR-6820-5p,
hsa-miR-6821-3p, hsa-miR-6822-5p, hsa-miR-6823-5p, hsa-miR-6825-5p, hsa-miR-6826-3p, hsa-miR-6827-5p, hsa-miR-6828-3p, hsa-miR-6829-3p, hsa-miR-6830-3p, hsa-miR-6831-5p, hsa-miR-6832-3p, hsa-miR-6832-5p, hsa-miR-6833-3p, hsa-miR-6833-5p, hsa-miR-6834-3p, hsa-miR-6835-3p, hsa-miR-6835-5p, hsa-miR-6836-3p, hsa-miR-6836-5p, hsa-miR-6837-3p, hsa-miR-6837-5p, hsa-miR-6838-3p, hsa-miR-6838-5p, hsa-miR-6839-5p, hsa-miR-6840-3p,
hsa-miR-6841-3p, hsa-miR-6842-5p, hsa-miR-6843-3p, hsa-miR-6844, hsa-miR-6845-3p, hsa-miR-6848-3p, hsa-miR-6849-3p, hsa-miR-6851-3p, hsa-miR-6851-5p, hsa-miR-6852-3p, hsa-miR-6852-5p, hsa-miR-6853-3p, hsa-miR-6854-5p, hsa-miR-6855-3p, hsa-miR-6855-5p, hsa-miR-6856-3p, hsa-miR-6856-5p, hsa-miR-6857-3p, hsa-miR-6857-5p, hsa-miR-6858-3p, hsa-miR-6858-5p, hsa-miR-6859-5p, hsa-miR-6860, hsa-miR-6863, hsa-miR-6864-3p,
hsa-miR-6865-3p, hsa-miR-6865-5p, hsa-miR-6866-5p, hsa-miR-6867-3p, hsa-miR-6867-5p, hsa-miR-6868-3p, hsa-miR-6869-5p, hsa-miR-6870-3p, hsa-miR-6870-5p, hsa-miR-6871-5p, hsa-miR-6872-3p, hsa-miR-6873-3p, hsa-miR-6873-5p, hsa-miR-6875-3p, hsa-miR-6876-3p, hsa-miR-6876-5p, hsa-miR-6877-3p, hsa-miR-6878-3p, hsa-miR-6878-5p, hsa-miR-6879-3p, hsa-miR-6879-5p, hsa-miR-6880-5p, hsa-miR-6881-3p, hsa-miR-6881-5p, hsa-miR-6882-3p,
hsa-miR-6882-5p, hsa-miR-6883-5p, hsa-miR-6884-5p, hsa-miR-6885-3p, hsa-miR-6887-5p, hsa-miR-6888-5p, hsa-miR-6889-3p, hsa-miR-6889-5p, hsa-miR-6890-3p, hsa-miR-6891-5p, hsa-miR-6892-3p, hsa-miR-6893-3p, hsa-miR-6893-5p, hsa-miR-6894-5p, hsa-miR-6895-5p, hsa-miR-7-1-3p, hsa-miR-7-2-3p, hsa-miR-7-5p, hsa-miR-7106-5p, hsa-miR-7108-5p, hsa-miR-7109-5p, hsa-miR-7110-3p, hsa-miR-7110-5p, hsa-miR-7111-3p, hsa-miR-7111-5p,
hsa-miR-7112-5p, hsa-miR-7113-3p, hsa-miR-7113-5p, hsa-miR-7114-5p, hsa-miR-7150, hsa-miR-7151-3p, hsa-miR-7151-5p, hsa-miR-7152-3p, hsa-miR-7152-5p, hsa-miR-7153-5p, hsa-miR-7154-3p, hsa-miR-7155-3p, hsa-miR-7155-5p, hsa-miR-7156-5p, hsa-miR-7157-5p, hsa-miR-7159-5p, hsa-miR-7160-3p, hsa-miR-7161-3p, hsa-miR-7161-5p, hsa-miR-7162-3p, hsa-miR-7162-5p, hsa-miR-744-3p, hsa-miR-744-5p, hsa-miR-758-3p, hsa-miR-759,
hsa-miR-760, hsa-miR-761, hsa-miR-762, hsa-miR-764, hsa-miR-765, hsa-miR-766-3p, hsa-miR-766-5p, hsa-miR-767-3p, hsa-miR-769-5p, hsa-miR-770-5p, hsa-miR-7703, hsa-miR-7843-5p, hsa-miR-7847-3p, hsa-miR-7852-3p, hsa-miR-7853-5p, hsa-miR-7854-3p, hsa-miR-7976, hsa-miR-7977, hsa-miR-802, hsa-miR-8054, hsa-miR-8055, hsa-miR-8057, hsa-miR-8059, hsa-miR-8061, hsa-miR-8062,
hsa-miR-8063, hsa-miR-8064, hsa-miR-8069, hsa-miR-8070, hsa-miR-8074, hsa-miR-8075, hsa-miR-8079, hsa-miR-8080, hsa-miR-8081, hsa-miR-8082, hsa-miR-8083, hsa-miR-8085, hsa-miR-8087, hsa-miR-8089, hsa-miR-8485, hsa-miR-873-5p, hsa-miR-874-3p, hsa-miR-874-5p, hsa-miR-875-5p, hsa-miR-877-3p, hsa-miR-877-5p, hsa-miR-885-3p, hsa-miR-887-5p, hsa-miR-888-3p, hsa-miR-888-5p,
hsa-miR-889-3p, hsa-miR-891a-3p, hsa-miR-891b, hsa-miR-892a, hsa-miR-892b, hsa-miR-892c-5p, hsa-miR-9-5p, hsa-miR-920, hsa-miR-921, hsa-miR-922, hsa-miR-92a-1-5p, hsa-miR-92a-2-5p, hsa-miR-92a-3p, hsa-miR-92b-3p, hsa-miR-92b-5p, hsa-miR-93-3p, hsa-miR-93-5p, hsa-miR-935, hsa-miR-936, hsa-miR-937-5p, hsa-miR-939-3p, hsa-miR-939-5p, hsa-miR-940, hsa-miR-942-5p, hsa-miR-943,
hsa-miR-944, hsa-miR-95-5p, hsa-miR-9500, hsa-miR-96-3p, hsa-miR-96-5p, hsa-miR-98-5p, hsa-miR-99a-3p, hsa-miR-99a-5p, hsa-miR-99b-3p, hsa-miR-99b-5p

microRNA set: P-body (GO:0000932)
